# short bowel syndrome

Organism: Homo sapiens
Source: Harmonizome dataset DISEASES Text-mining Gene-Disease Association Evidence Scores
Set type: disease
Association: gene-disease associations from automated text-mining of biomedical literature
Measurement: association by text-mining

Genes (98):
GCG GLP2R SLFN12 HPN PYY LPGAT1 ALB LCT GAST TNNC1 CLMP IGF1 SI SST SLFN5 FGF7 DCLK2 DPP4 IL11 PTCH1 LIN54 TTR PCNA SLC2A2 NTS
CLDN15 BAX GHRL CD1E INS EIF2AK3 MGAM ATP12A ATP4A CCK IGFBP3 ODC1 SLC5A2 FABP6 FSTL1 SLC43A2 CD36 LEP ANGPTL7 ALPG ALPP ALPL GIP S100G BBS2
GHRHR IGFBP4 DCLK1 GOT1 ITGB8 ITGB6 GOT2 GRP SCARB2 ITGB7 GGT2P PTH BSND INVS BCKDHB FABP2 GGH TF IGLL5 FGF9 LDHAL6A SCARB1 GGT1 STK11 ACOT7
STC1 NR0B2 TBK1 FGF2 STAB2 TGFB1 SLC12A1 CLCNKB ALPI LEPR OCLN FICD AGTR1 CSN1S1 OR10K1 CD79A PORCN ITGB4 GCGR ATG16L1 SOCS2 MMD NOD2
